Nr4a2
Mus musculus, miEAA, miRTarBase mature

microRNAs (8):
mmu-miR-466l-5p, mmu-miR-132-3p, mmu-miR-145a-5p, mmu-miR-340-5p, mmu-miR-466d-5p, mmu-miR-5101, mmu-miR-466k, mmu-miR-466i-5p
